Set: TG(20:3(5Z,8Z,11Z)/14:0/20:5(5Z,8Z,11Z,14Z,17Z))
Species: Homo sapiens
Database: Harmonizome dataset HMDB Metabolites of Enzymes
Link: http://www.hmdb.ca/metabolites/HMDB50883
Set type: metabolite
Association: protein-metabolite associations by manual literature curation
Measurement: association by literature curation

Genes (34):
- APOA1 (apolipoprotein A1)
- APOA4 (apolipoprotein A4)
- APOA5 (apolipoprotein A5)
- APOB (apolipoprotein B)
- APOC3 (apolipoprotein C3)
- APOE (apolipoprotein E)
- CD36 (CD36 molecule (CD36 blood group))
- CEL (carboxyl ester lipase)
- CES1 (carboxylesterase 1)
- CETP (cholesteryl ester transfer protein)
- CPT1A (carnitine palmitoyltransferase 1A)
- CPT1B (carnitine palmitoyltransferase 1B)
- CPT2 (carnitine palmitoyltransferase 2)
- DGAT1 (diacylglycerol O-acyltransferase 1)
- DGAT2 (diacylglycerol O-acyltransferase 2)
- LIPA (lipase A, lysosomal acid type)
- LIPC (lipase C, hepatic type)
- LIPE (lipase E, hormone sensitive type)
- LIPF (lipase F, gastric type)
- LIPG (lipase G, endothelial type)
- LPL (lipoprotein lipase)
- MGLL (monoglyceride lipase)
- MOGAT1 (monoacylglycerol O-acyltransferase 1)
- MOGAT2 (monoacylglycerol O-acyltransferase 2)
- MOGAT3 (monoacylglycerol O-acyltransferase 3)
- MTTP (microsomal triglyceride transfer protein)
- P4HB (prolyl 4-hydroxylase subunit beta)
- PLB1 (phospholipase B1)
- PNLIP (pancreatic lipase)
- PNLIPRP1 (pancreatic lipase related protein 1)
- PNLIPRP2 (pancreatic lipase related protein 2 (gene/pseudogene))
- PNPLA3 (patatin like domain 3, 1-acylglycerol-3-phosphate O-acyltransferase)
- PNPLA4 (patatin like domain 4, phospholipase and triacylglycerol lipase)
- SLC27A1 (solute carrier family 27 member 1)
